Organism: Xenopus laevis
Source: Gene Ontology annotations
Aspect: cellular component
Evidence codes: ISS sequence or structural similarity

Genes annotated directly (2):
- actn1.L (actinin alpha 1 L homeolog): located in, ISS
- actn1.S (actinin alpha 1 S homeolog): located in, ISS

GO term: inner dense plaque of desmosome
The desmosomal part containing the C-termini of desmoplakins which interact with the keratin intermediate filaments, serving to tether the intermediate filaments to the plasma membrane.
Identifier: GO:0090637
Parent terms: is a cellular anatomical structure; part of desmosome
